Organism: Homo sapiens
Source: miEAA, miRWalk Diseases mature

microRNAs (2):
hsa-miR-15a-5p hsa-miR-17-5p

microRNA set: Polycystic Kidney Diseases
